GO term: S-adenosylmethionine:tRNA ribosyltransferase-isomerase activity
Species: Pseudomonas aeruginosa PAO1
Database: Gene Ontology annotations
Description: Catalysis of the reaction: S-adenosylmethionine + 7-(aminomethyl)-7-deazaguanosine-tRNA = adenine + methionine + epoxyqueuosine-tRNA. 7-(aminomethyl)-7-deazaguanosine-tRNA is also known as preQ1-tRNA, and epoxyqueuosine-tRNA as oQ-tRNA.
Identifier: GO:0051075
Synonyms: S-adenosyl methionine:tRNA ribosyltransferase-isomerase activity
Parent terms: is a glycosyltransferase activity; is a isomerase activity; is a catalytic activity, acting on a tRNA
Aspect: molecular function
Evidence codes: IBA biological aspect of ancestor; IEA electronic annotation

Genes annotated directly (1):
- queA (S-adenosylmethionine--tRNA ribosyltransferase-isomerase): enables, IEA; IBA
